meiotic nondisjunction during M1 phase
Mus musculus, Mouse Genome Informatics, Mammalian Phenotype annotations of single-gene genotypes

abnormal separation of pairs of homologous chromosomes during anaphase of the first meiotic division such that each daughter cell receives one set of paired chromosomes

Identifier: MP:0004218
Parent terms: is a meiotic nondisjunction

Genes whose perturbation gives this phenotype (2):
- Nxf2 (nuclear RNA export factor 2): Nxf2<tm1.2Jw>/Y PMID:19345203
- Paf (patchy fur): Paf/Y PMID:2332613; Paf/Y PMID:16467389
